Organism: Homo sapiens
Source: LncTarD

Positively regulated targets (1):
- H19 (H19 imprinted maternally expressed transcript): Hepatocellular carcinoma, RNA methylation, cell proliferation(+);cell invasion(+);cell migration(+);angiogenesis(+);tumorigenesis(+);cancer progression(+); PMID 32978516

Regulator (lncRNA or gene): G3BP1 (G3BP stress granule assembly factor 1)
